ARID5B (Homo sapiens): relations recorded in curated interaction databases

ARID5B interacts with ADARB2 (HPRD) [PMID 17000644]; ALDH18A1 (HPRD) [PMID 17000644]; AR (IntAct/BioGRID) [PMID 28611094, 33640491, 35785414]; ASF1A (BioGRID) [PMID 34079125]; BCKDK (HPRD) [PMID 17000644]; BCL11B (BioGRID) [PMID 33961781]; BCOR (BioGRID) [PMID 33722704]; C16orf87 (IntAct/BioGRID) [PMID 28514442, 33961781]; CAND1 (IntAct/BioGRID) [PMID 21145461]; CCDC8 (BioGRID) [PMID 31343991]; CCND1 (BioGRID) [PMID 21654808]; CENPV (HPRD) [PMID 17000644]; CHD2 (HPRD) [PMID 17000644]; CHORDC1 (IntAct/BioGRID) [PMID 26496610]; CLTCL1 (BioGRID) [PMID 33961781]; DVL2 (BioGRID) [PMID 34299191]; EGLN3 (BioGRID) [PMID 26972000]; ELAVL1 (BioGRID) [PMID 19322201]; EPB41L2 (IntAct/BioGRID) [PMID 30021884]; ESR2 (BioGRID) [PMID 29509190]; FAM120C (HPRD) [PMID 17000644]; FBXO38 (BioGRID) [PMID 30804394]; FBXW8 (BioGRID) [PMID 31343991]; FOXL1 (IntAct/BioGRID) [PMID 35140242]; GATA2 (IntAct/BioGRID) [PMID 35140242].
ARID5B interacts with H2AC11 (BioGRID) [PMID 33961781]; H2AC13 (BioGRID) [PMID 33961781]; H2AC15 (BioGRID) [PMID 33961781]; H2AC16 (BioGRID) [PMID 33961781]; H2AC17 (BioGRID) [PMID 33961781]; H2AC4 (BioGRID) [PMID 33961781]; H2AC8 (BioGRID) [PMID 33961781]; H2AZ1 (BioGRID) [PMID 28242625, 33961781]; H2BC1 (IntAct/BioGRID) [PMID 26186194, 28514442, 33961781]; H2BC10 (BioGRID) [PMID 33961781]; H2BC26 (BioGRID) [PMID 33961781]; H2BC4 (BioGRID) [PMID 33961781]; H2BC6 (BioGRID) [PMID 33961781]; H2BC7 (BioGRID) [PMID 33961781]; H2BC8 (BioGRID) [PMID 33961781]; H4C1 (BioGRID) [PMID 30804502]; H4C11 (BioGRID) [PMID 30804502]; H4C12 (BioGRID) [PMID 30804502]; H4C13 (BioGRID) [PMID 30804502]; H4C14 (BioGRID) [PMID 30804502]; H4C15 (BioGRID) [PMID 30804502]; H4C16 (BioGRID) [PMID 30804502]; H4C2 (BioGRID) [PMID 30804502]; H4C3 (BioGRID) [PMID 30804502]; H4C4 (BioGRID) [PMID 30804502].
ARID5B interacts with H4C5 (BioGRID) [PMID 30804502]; H4C6 (BioGRID) [PMID 30804502]; H4C8 (BioGRID) [PMID 30804502]; H4C9 (BioGRID) [PMID 30804502]; HDAC1 (IntAct/BioGRID) [PMID 23752268, 26496610, 28514442, 33961781, 34709266, 35271311]; HDAC2 (IntAct/BioGRID) [PMID 23752268, 35271311]; HNF1B (IntAct/BioGRID) [PMID 35140242]; HNRNPL (BioGRID) [PMID 28611215]; HSCB (IntAct/BioGRID) [PMID 28380382]; INO80B (HPRD) [PMID 17000644]; ISG15 (BioGRID) [PMID 16009940]; KDM1A (BioGRID) [PMID 34709266]; KIF14 (BioGRID) [PMID 31586073]; KLF3 (IntAct/BioGRID) [PMID 35140242]; LRRC25 (BioGRID) [PMID 33961781]; METTL3 (IntAct/BioGRID) [PMID 29507755]; MIER1 (BioGRID) [PMID 33961781]; MYC (IntAct) [PMID 21150319]; NR1H4 (IntAct) [PMID 21532585]; NR3C1 (BioGRID) [PMID 31182584]; OGT (HPRD) [PMID 17000644]; PARD6A (IntAct/BioGRID) [PMID 26496610]; PARP12 (HPRD) [PMID 17000644]; PHF2 (IntAct) [PMID 21532585]; PHF21A (BioGRID) [PMID 34709266].
ARID5B interacts with PPP1R10 (HPRD) [PMID 17000644]; RACGAP1 (IntAct/BioGRID) [PMID 26496610]; RBAK (HPRD) [PMID 17000644]; RBBP4 (BioGRID) [PMID 37689310]; RCOR1 (BioGRID) [PMID 34709266]; RNF123 (BioGRID) [PMID 29676528]; RNF4 (BioGRID) [PMID 29180619]; RREB1 (HPRD) [PMID 17000644]; RRP1B (IntAct) [PMID 20926688]; RSBN1 (HPRD) [PMID 17000644]; RUNX1 (IntAct) [PMID 35914814]; SNX27 (BioGRID) [PMID 34315543]; SOX2 (IntAct/BioGRID) [PMID 23667531]; SOX7 (IntAct) [PMID 35016035]; SP7 (IntAct/BioGRID) [PMID 35140242]; SPTBN1 (HPRD) [PMID 17000644]; SUMO1 (IntAct/HPRD) [PMID 17000644]; TCERG1 (IntAct/BioGRID) [PMID 30021884]; TEAD1 (IntAct/BioGRID) [PMID 35140242]; THSD4 (IntAct/BioGRID) [PMID 28514442]; TLE3 (BioGRID) [PMID 37689310]; TLR6 (HPRD) [PMID 17000644]; VIRMA (BioGRID) [PMID 29507755]; WDR33 (HPRD) [PMID 17000644]; YIPF5 (IntAct/BioGRID) [PMID 26496610].
ARID5B interacts with ZBTB38 (BioGRID) [PMID 29490077]; ZMYND11 (HPRD) [PMID 17000644]; ZNF174 (HPRD) [PMID 17000644]; ZNF317 (HPRD) [PMID 17000644]; ZNF592 (HPRD) [PMID 17000644]; ZNF687 (HPRD) [PMID 17000644]; ZNF768 (HPRD) [PMID 17000644]; ZSCAN12 (HPRD) [PMID 17000644].
ARID5B is in a complex with PHF2 (IntAct) [PMID 14681455, 21532585, 36596360].